Organism: Homo sapiens
Source: Enrichr library BioPlex 2017
Set type: proteins that physically interact with the named protein or belong to its complex
Resource: http://bioplex.hms.harvard.edu/

Genes (25):
BIRC2 CCDC183 CLINT1 CPNE2 CPNE5 ENTREP3 EXOC1 GAK HERC1 HGFAC KCTD10 OTUD5 RAB21 RABEP1 RABEP2 RBCK1 RNF31 SHARPIN SLMAP TAX1BP1 TNFRSF1A TRAF2 UBR1 VTI1B ZFTRAF1

Gene set: RABGEF1
